regulation of response to type II interferon (GO:0060330)
Homo sapiens, miEAA, GO Annotations indirect mature

microRNAs (2):
hsa-miR-124-3p, hsa-miR-21-5p
